GO term: negative regulation of nuclear-transcribed mRNA poly(A) tail shortening
Species: Bos taurus
Database: Gene Ontology annotations
Description: Any process that decreases the frequency, rate or extent of poly(A) tail shortening of a nuclear-transcribed mRNA. Poly(A) tail shortening is the decrease in length of the poly(A) tail of an mRNA from full length to an oligo(A) length.
Identifier: GO:0060212
Parent terms: is a regulation of nuclear-transcribed mRNA poly(A) tail shortening; is a negative regulation of nuclear-transcribed mRNA catabolic process, deadenylation-dependent decay
Regulates: negatively regulates nuclear-transcribed mRNA poly(A) tail shortening
Aspect: biological process
Evidence codes: IEA electronic annotation

Genes annotated directly (2):
- TENT4B (terminal nucleotidyltransferase 4B): involved in, IEA
- TENT4A (terminal nucleotidyltransferase 4A): involved in, IEA
